HSFC1 (AT3G24520) (part 2 of 2)
Arabidopsis thaliana, AGRIS AtRegNet

DAP-seq targets, PMID 27203113, continued:
AT4G14149, AT4G14170, AT4G14190, AT4G14270, AT4G14272, AT4G14280, AT4G14300, AT4G14368, AT4G14460, AT4G14620, AT4G14622, AT4G14695, AT4G14970, AT4G14990, AT4G15050, AT4G15240, AT4G15420, AT4G15545, AT4G15810, AT4G15820, AT4G15840, AT4G15930, AT4G16008, AT4G16060, AT4G16140,
AT4G16330, AT4G16510, AT4G16550, AT4G16580, AT4G16660, AT4G16670, AT4G16770, AT4G16850, AT4G16880, AT4G16920, AT4G17080, AT4G17085, AT4G17098, AT4G17100, AT4G17150, AT4G17250, AT4G17585, AT4G17670, AT4G17680, AT4G17690, AT4G17740, AT4G17780, AT4G17990, AT4G18030, AT4G18060,
AT4G18450, AT4G18540, AT4G18580, AT4G18596, AT4G18810, AT4G18823, AT4G18860, AT4G19045, AT4G19070, AT4G19239, AT4G19430, AT4G19440, AT4G19450, AT4G19570, AT4G19800, AT4G19880, AT4G20160, AT4G20210, AT4G20310, AT4G20325, AT4G20362, AT4G20810, AT4G20860, AT4G20920, AT4G20980,
AT4G21105, AT4G21110, AT4G21445, AT4G21580, AT4G21650, AT4G21880, AT4G21890, AT4G22000, AT4G22066, AT4G22280, AT4G22545, AT4G22580, AT4G22630, AT4G22740, AT4G22750, AT4G22760, AT4G22810, AT4G22850, AT4G22960, AT4G23040, AT4G23050, AT4G23120, AT4G23460, AT4G23470, AT4G23490,
AT4G23530, AT4G23540, AT4G23680, AT4G23720, AT4G23820, AT4G23880, AT4G23895, AT4G23910, AT4G24420, AT4G24590, AT4G24600, AT4G24760, AT4G24840, AT4G24860, AT4G24910, AT4G25235, AT4G25330, AT4G25370, AT4G25620, AT4G26060, AT4G26180, AT4G26365, AT4G26390, AT4G26860, AT4G26980,
AT4G27390, AT4G27435, AT4G27652, AT4G27890, AT4G28070, AT4G28140, AT4G28340, AT4G28480, AT4G28740, AT4G28770, AT4G28870, AT4G28890, AT4G29450, AT4G29640, AT4G29690, AT4G29770, AT4G29790, AT4G29905, AT4G29930, AT4G29980, AT4G30030, AT4G30100, AT4G30230, AT4G30310, AT4G30350,
AT4G30450, AT4G30490, AT4G30790, AT4G31060, AT4G31210, AT4G31310, AT4G31320, AT4G31510, AT4G31620, AT4G31690, AT4G31760, AT4G31805, AT4G32130, AT4G32175, AT4G32360, AT4G32590, AT4G32605, AT4G32610, AT4G32750, AT4G32820, AT4G32870, AT4G32920, AT4G32930, AT4G33180, AT4G33550,
AT4G33565, AT4G33660, AT4G33920, AT4G34150, AT4G34170, AT4G34265, AT4G34290, AT4G34480, AT4G34550, AT4G34560, AT4G34660, AT4G34730, AT4G34920, AT4G34930, AT4G34950, AT4G35070, AT4G35130, AT4G35220, AT4G35240, AT4G35680, AT4G35690, AT4G35710, AT4G35870, AT4G35985, AT4G36000,
AT4G36050, AT4G36105, AT4G36150, AT4G36210, AT4G36370, AT4G36390, AT4G36648, AT4G36791, AT4G36840, AT4G36945, AT4G36988, AT4G37022, AT4G37095, AT4G37100, AT4G37190, AT4G37235, AT4G37560, AT4G37570, AT4G37660, AT4G38020, AT4G38030, AT4G38060, AT4G38100, AT4G38215, AT4G38340,
AT4G38490, AT4G38650, AT4G38670, AT4G39060, AT4G39110, AT4G39170, AT4G39230, AT4G39270, AT4G39300, AT4G39360, AT4G39420, AT4G39470, AT4G39630, AT4G39790, AT4G39860, AT4G39880, AT4G39900, AT4G39925, AT4G39952, AT4G40000, AT5G01010, AT5G01015, AT5G01215, AT5G01260, AT5G01350,
AT5G01420, AT5G01460, AT5G01595, AT5G01720, AT5G01740, AT5G01880, AT5G02070, AT5G02180, AT5G02240, AT5G02370, AT5G02385, AT5G02430, AT5G02450, AT5G02660, AT5G02760, AT5G02811, AT5G02870, AT5G03010, AT5G03030, AT5G03050, AT5G03285, AT5G03320, AT5G03350, AT5G03370, AT5G03400,
AT5G03430, AT5G03435, AT5G03460, AT5G03560, AT5G03620, AT5G03668, AT5G03710, AT5G03750, AT5G03775, AT5G03858, AT5G03870, AT5G03890, AT5G04000, AT5G04020, AT5G04390, AT5G04610, AT5G04670, AT5G04680, AT5G04840, AT5G04960, AT5G05010, AT5G05050, AT5G05220, AT5G05240, AT5G05550,
AT5G05570, AT5G05750, AT5G05830, AT5G06030, AT5G06350, AT5G06400, AT5G06420, AT5G06550, AT5G06570, AT5G06660, AT5G06670, AT5G06685, AT5G06750, AT5G06770, AT5G07505, AT5G07640, AT5G07970, AT5G08180, AT5G08250, AT5G08305, AT5G08390, AT5G08440, AT5G08480, AT5G08565, AT5G08670,
AT5G08690, AT5G08695, AT5G08760, AT5G09210, AT5G09800, AT5G09876, AT5G09890, AT5G09910, AT5G09940, AT5G10020, AT5G10060, AT5G10080, AT5G10190, AT5G10290, AT5G10310, AT5G10320, AT5G10350, AT5G10570, AT5G10660, AT5G10890, AT5G11000, AT5G11140, AT5G11290, AT5G11340, AT5G11410,
AT5G11500, AT5G11560, AT5G11610, AT5G11700, AT5G11760, AT5G11850, AT5G11870, AT5G12000, AT5G12110, AT5G12150, AT5G12323, AT5G12350, AT5G12410, AT5G12890, AT5G13100, AT5G13130, AT5G13181, AT5G13475, AT5G13548, AT5G13590, AT5G13890, AT5G13940, AT5G13950, AT5G14011, AT5G14020,
AT5G14080, AT5G14105, AT5G14370, AT5G14430, AT5G14450, AT5G14560, AT5G14580, AT5G14602, AT5G14650, AT5G14680, AT5G14710, AT5G14890, AT5G15010, AT5G15030, AT5G15140, AT5G15480, AT5G15550, AT5G15640, AT5G15660, AT5G15802, AT5G15940, AT5G15980, AT5G16010, AT5G16070, AT5G16110,
AT5G16120, AT5G16160, AT5G16200, AT5G16210, AT5G16550, AT5G16730, AT5G16740, AT5G16800, AT5G16900, AT5G16930, AT5G16990, AT5G17000, AT5G17190, AT5G17280, AT5G17610, AT5G17630, AT5G17680, AT5G17795, AT5G17820, AT5G18040, AT5G18065, AT5G18130, AT5G18230, AT5G18320, AT5G18340,
AT5G18450, AT5G18475, AT5G18550, AT5G18650, AT5G18730, AT5G18740, AT5G18755, AT5G18900, AT5G18970, AT5G18980, AT5G19190, AT5G19350, AT5G19420, AT5G19480, AT5G19500, AT5G19730, AT5G19810, AT5G19840, AT5G19920, AT5G20000, AT5G20030, AT5G20200, AT5G20220, AT5G20310, AT5G20610,
AT5G20780, AT5G20820, AT5G20840, AT5G20860, AT5G20940, AT5G21940, AT5G22050, AT5G22170, AT5G22310, AT5G22390, AT5G22440, AT5G22470, AT5G22670, AT5G22794, AT5G22870, AT5G23350, AT5G23380, AT5G23430, AT5G23480, AT5G23490, AT5G23540, AT5G23710, AT5G23850, AT5G23870, AT5G24080,
AT5G24130, AT5G24155, AT5G24210, AT5G24250, AT5G24370, AT5G24460, AT5G24650, AT5G24740, AT5G24810, AT5G25040, AT5G25100, AT5G25170, AT5G25280, AT5G25310, AT5G25475, AT5G25930, AT5G26100, AT5G26150, AT5G26582, AT5G26600, AT5G26622, AT5G26640, AT5G26717, AT5G26731, AT5G26749,
AT5G26760, AT5G27160, AT5G27230, AT5G27340, AT5G27430, AT5G27460, AT5G27920, AT5G27950, AT5G27970, AT5G28190, AT5G28230, AT5G28310, AT5G28465, AT5G28500, AT5G28523, AT5G28580, AT5G28675, AT5G28692, AT5G28700, AT5G28750, AT5G28773, AT5G28823, AT5G28920, AT5G28926, AT5G28937,
AT5G28940, AT5G28996, AT5G29020, AT5G29040, AT5G29408, AT5G29591, AT5G29613, AT5G30490, AT5G31685, AT5G31804, AT5G32037, AT5G32072, AT5G32400, AT5G32460, AT5G32616, AT5G32619, AT5G32850, AT5G33100, AT5G33300, AT5G33382, AT5G33402, AT5G33428, AT5G34780, AT5G34839, AT5G34861,
AT5G34864, AT5G34882, AT5G35111, AT5G35320, AT5G35340, AT5G35413, AT5G35555, AT5G35580, AT5G35606, AT5G35615, AT5G35800, AT5G35930, AT5G35960, AT5G35995, AT5G36228, AT5G36300, AT5G36937, AT5G37072, AT5G37145, AT5G37240, AT5G37380, AT5G37400, AT5G37490, AT5G37540, AT5G37860,
AT5G37930, AT5G37970, AT5G38005, AT5G38020, AT5G38035, AT5G38100, AT5G38220, AT5G38570, AT5G38720, AT5G38810, AT5G38870, AT5G38990, AT5G39000, AT5G39430, AT5G39460, AT5G39471, AT5G39480, AT5G39770, AT5G39790, AT5G39895, AT5G39970, AT5G39995, AT5G40030, AT5G40100, AT5G40110,
AT5G40150, AT5G40270, AT5G40660, AT5G40800, AT5G40860, AT5G40981, AT5G41320, AT5G41540, AT5G41612, AT5G41620, AT5G41750, AT5G41800, AT5G41900, AT5G41940, AT5G41950, AT5G42120, AT5G42170, AT5G42220, AT5G42310, AT5G42560, AT5G42570, AT5G42640, AT5G42670, AT5G42680, AT5G42740,
AT5G42760, AT5G42840, AT5G42910, AT5G42950, AT5G42965, AT5G43030, AT5G43260, AT5G43390, AT5G43415, AT5G43660, AT5G43690, AT5G43830, AT5G44250, AT5G44360, AT5G44500, AT5G44590, AT5G44660, AT5G44690, AT5G44900, AT5G45060, AT5G45170, AT5G45180, AT5G45200, AT5G45210, AT5G45275,
AT5G45276, AT5G45290, AT5G45450, AT5G45570, AT5G45715, AT5G45720, AT5G45730, AT5G45775, AT5G46100, AT5G46130, AT5G46170, AT5G46417, AT5G46450, AT5G46520, AT5G46600, AT5G46710, AT5G46890, AT5G46910, AT5G47020, AT5G47050, AT5G47060, AT5G47130, AT5G47160, AT5G47210, AT5G47229,
AT5G47490, AT5G47570, AT5G47830, AT5G48110, AT5G48175, AT5G48335, AT5G48350, AT5G48360, AT5G48420, AT5G48480, AT5G48560, AT5G48570, AT5G49090, AT5G49120, AT5G49334, AT5G49350, AT5G49370, AT5G49430, AT5G49555, AT5G49560, AT5G49920, AT5G50150, AT5G50180, AT5G50220, AT5G50310,
AT5G50423, AT5G50460, AT5G50860, AT5G51055, AT5G51105, AT5G51130, AT5G51370, AT5G51440, AT5G51530, AT5G51630, AT5G51790, AT5G52010, AT5G52150, AT5G52355, AT5G52430, AT5G52450, AT5G52530, AT5G52540, AT5G52620, AT5G52660, AT5G52810, AT5G52890, AT5G53100, AT5G53110, AT5G53140,
AT5G53144, AT5G53320, AT5G53360, AT5G53440, AT5G53620, AT5G53635, AT5G53680, AT5G53720, AT5G53770, AT5G53800, AT5G53820, AT5G54165, AT5G54240, AT5G54300, AT5G54330, AT5G54560, AT5G54920, AT5G55010, AT5G55220, AT5G55770, AT5G55896, AT5G55970, AT5G55980, AT5G56040, AT5G56200,
AT5G56350, AT5G56430, AT5G56460, AT5G56480, AT5G56570, AT5G56690, AT5G56700, AT5G56820, AT5G56840, AT5G56960, AT5G57035, AT5G57123, AT5G57150, AT5G57181, AT5G57210, AT5G57250, AT5G57400, AT5G57460, AT5G57580, AT5G57655, AT5G57700, AT5G57815, AT5G58000, AT5G58110, AT5G58390,
AT5G58420, AT5G58490, AT5G58510, AT5G58520, AT5G58530, AT5G58540, AT5G58660, AT5G58680, AT5G58950, AT5G59020, AT5G59050, AT5G59130, AT5G59250, AT5G59260, AT5G59270, AT5G59600, AT5G59680, AT5G59990, AT5G60090, AT5G60142, AT5G60170, AT5G60260, AT5G60280, AT5G60580, AT5G60590,
AT5G60700, AT5G60800, AT5G61140, AT5G61190, AT5G61240, AT5G61340, AT5G61350, AT5G61450, AT5G61550, AT5G61560, AT5G61570, AT5G61950, AT5G62140, AT5G62200, AT5G62580, AT5G62730, AT5G63195, AT5G63440, AT5G64110, AT5G64180, AT5G64230, AT5G64270, AT5G64395, AT5G64400, AT5G64572,
AT5G64640, AT5G64690, AT5G64950, AT5G65015, AT5G65180, AT5G65400, AT5G65480, AT5G65500, AT5G65620, AT5G65685, AT5G65900, AT5G65920, AT5G66070, AT5G66150, AT5G66310, AT5G66500, AT5G66550, AT5G66650, AT5G66710, AT5G66820, AT5G67340, AT5G67410, AT5G67411, ATAB2, ATAF1,
ATARD2, ATB' GAMMA, AtCaN2, AtCDC48B, AtCDC48C, ATCHX1, ATCHX13, ATCHX8, ATCSLB05, ATE1, ATERDJ3A, ATERDJ3B, ATG13, ATH1, ATHB13, ATHXK4, AtIPCS2, ATL3, ATL4, ATLIG4, ATM, ATMPK8, ATMS1, ATMYC1, ATO,
ATOEP16-2, ATPMEPCRC, ATPMEPCRD, ATR, ATRER1C1, ATRX, AtRZ-1c, ATS9, ATSAC1, ATSLY1, AtSPO22, ATX1, ATXR5, AUD1, AUG2, AUG3, AUR1, B ALPHA, BAG1, BAG5, BAG6, BAM4, BAM5, BAM6, BAS1,
BASS2, BBD1, BBX10, BCCP2, BEE1, BEL1, BET9, BGAL15, BGAL16, BGAL3, BGAL8, BGLU12, BGLU18, BGLU28, BGLU43, bHLH11, BHLH92, BI1, BIA1, BIM2, BIM3, BIR1, BKI1, BLH6, BLH8,
BOB1, BPC2, BPEp, BPM2, BRC1, BRCC36B, BRI1, BRIZ2, BRL1, BRU6, BRX-LIKE3, BS1, BSL3, BT1, BT2, BTI2, BTS, BZIP17, bZIP2, BZIP28, BZO1, BZO2H1, C4H, CAC1, CAD2,
CAD3, CAD5, CAK4, CAL, CALS1, CAM7, CAT6, CAX1, CAX3, CAX4, CB5-C, CB5-E, CBL, CBL1, CCD1, CcdA, CCP3, CCR3, CDC20.4, CDC48, CDC48B, CDEF1, CDF1, CDG1, CDI,
CDPMEK, CDSP32, CEF, CER1, CER3, CER7, CESA1, CESA2, CHLI2, CHR5, CHX14, CHX25, CHX26, CID11, CID9, CIL, CIP111, CIP7, CIPK15, CIPK26, CIPK7, ckl7, CLASP, CLC-E, CLE14,
CLE41, CLE44, CLL1, CLL2, CLPB3, CLPB4, CM2, CM3, CML23, CML30, CMT3, CNBT1, CNGC1, CNGC10, CNGC15, CNGC3, CNGC5, CNGC6, COBL10, COBL2, COPT6, CP1, cpHsc70-2, CPK18, CPK2,
CPK22, CPK26, CPK27, CPK31, CPK9, CPL3, CPN10, CPN20, CPN60A, Cpn60beta2, Cpn60beta3, CPSUFE, cPT5, CR88, CRB, CRK1, CRK11, CRK15, CRK32, CRK34, CRK39, CRK8, CRR2, CRT1, CRT3,
CSI1, CSLC12, CSLC5, CSLD3, CSY5, CTF18, CTR1, CUC2, CUE1, CUL2, CUL3, CUL3B, CUTA, CVP2, CW9, CXE16, CXIP2, CYCA1;1, CYCA2;1, CYCB2;2, CYCB2;4, CYCT1;4, CYP702A1, CYP705A28, CYP706A5,
CYP707A3, CYP707A4, CYP708A3, CYP710A1, CYP710A2, CYP71A14, CYP71A26, CYP71B11, CYP71B12, CYP71B13, CYP71B33, CYP71B34, CYP71B4, CYP71B8, CYP72A8, CYP735A1, CYP76C1, CYP76C3, CYP76G1, CYP77A4, CYP78A5, CYP81F4, CYP94B2, CYP94B3, CYP96A13,
CYP96A14P, CYP96A5, CYP96A7, CYP98A9, CYS1, CYSD2, CYTC-2, D27, D6PK, DAA1, DAR4, DAR6, DAZ1, DAZ3, DCL4, DCP5-L, DDB1A, DDB1B, DDI1, DEG1, DEG14, DEG15, DER1, DER2.1, DEX1,
DG1, DGAT2, DGL, DGS1, DIM1A, DIN11, DIP2, DML1, DMP2, DMR6, DMT2, DOF4.7, DOT5, DPA4, DPBF2, DPE1, DREB2A, DRG1, DRM3, DRP3A, DRP4A, DRT111, DSK2, DTX1, DTX35,
DVL21, DWA2, EBP, EBS, ECH2, ECS1, ECT6, EDA10, EDA41, EDA5, EDM2, EDR1, EDS5, EER4, EFS, EIF3G1, EIL1, EIN4, EIP9, ELF3, ELF4-L1, ELF5A-1, ELF5A-3, ELO3, EMB1025,
EMB1030, emb1138, EMB1270, emb1417, emb1579, EMB1586, emb1688, EMB1865, emb1997, emb2004, EMB2016, EMB2083, EMB2369, emb2410, EMB2421, emb2444, EMB25, emb2735, EMB2753, EMB2754, EMB2763, EMB2768, EMB2786, EMB2788, EMB2795,
EMB2804, EMB2820, EMB3012, EMB3103, EMB3108, EMB3129, EMB3131, EMB3136, EMB3141, EMB3144, EMB3147, EML4, EMP1, EMS1, ENOC, ENODL10, ENODL11, ENODL16, EP1, EPC1, EPF2, EPR1, ER-ANT1, ERD10, ERD5,
ERD6, ERDL6, ERF1, ERF5, ERF6, ERF7, ERF71, ERH3, ERL2, ESC, ESM1, ESP, ESP3, ETFBETA, ETR1, ETR2, ETT, EX1, EXO70B1, EXO70C1, EXO70D1, EXO70D2, EXO70F1, EXO70H4, EXO70H7,
EYA, EYE, FAB1A, FAB1D, FAC1, FAD8, FADA, FAF3, FAR1, FAR8, FBA6, FBA8, FBH2, FBW2, FD1, FdC2, FDM3, FDM4, FER2, FER3, FER4, Fes1A, FEZ, FH, FH3,
FH6, FIB, FIB4, FIP2, FIP37, FKBP13, FLA1, FLA11, FLP1, FLS1, FLS2, FLS3, FLU, FMO GS-OX1, FNR1, FRA1, FRA8, FRO4, FRO7, FRS10, ftsh3, FTSH6, FUC1, FUS5, FUT12,
FUT6, G-TMT, G2484-1, G3Pp1, G3Pp4, G3Pp5, G6PD5, G6PD6, GA20OX1, GA20OX5, GA2OX4, GA3OX1, GA3OX4, GAD3, GAE6, GALS1, GALS2, GAMMA CA2, GAMMA-TIP, GAMT2, GAPB, GASA6, GATA12, GATA14, GATA3,
GAUT12, GC1, GC4, GC5, GCN2, GDI1, GDI2, GDU2, GER1, GEX2, GFA2, GGPS3, GH9A4, GILT, GL2, GlcNAc1pUT1, GlcNAc1pUT2, GLIP5, GLR1.1, GLR2.7, GLU2, GLUR2, GMI1, GNL2, GolS2,
GolS3, GONST3, GORK, GPAT2, GPAT3, GR1, GRF5, GRF7, GRIK1, GRP18, GRP9, GRX4, GSA2, GSK1, GSL03, GSL05, GSTF5, GSTF7, GSTL2, GSTU13, GSTU19, GSTU5, GTE2, GTE8, GUT1,
HA1, HA11, HA2, HA3, HA5, HAC5, HAE, HAF01, HAP8, HB-12, HB-7, HB16, HB17, HB31, HCF101, HCF107, HCF136, HCF173, HD2B, HD2C, HDA15, HDA7, HDG1, HDG11, HDG12,
HDS, HEMA2, HEMA3, hemb2, HEMD, HESO1, HIP1, HK3, HMA2, HMA3, Hop2, Hop3, HOS15, HPL1, HR4, HRD, Hrd1A, HSC70-1, HSD2, HSD3, HSF A4A, HSF4, HSFA2, HSFA7A, HSFB4,
HSL1, HSL2, HSP101, HSP17.4, HSP17.6A, HSP17.6II, HSP21, HSP23.6-MITO, HSP60, HSP70, Hsp70-15, Hsp70-2, HSP70T-2, HSP81-2, HSP81-3, Hsp89.1, HSP90.1, HST, HTB9, HUB1, HVA22D, HVT1, HWS, IAA19, IAA31,
IBM1, ICU2, IDL3, IGMT4, ILA, IM, IMD1, IMS2, INO80, IP5PII, iPGAM2, IQD26, IQD28, IQD29, IQD31, IRE1A, IRT2, IRX14-L, ISI1, J2, J3, J8, JAL22, JAZ10, JMJD5,
JOSL, KAN2, KAPP, KCO3, KCS13, KCS16, KCS17, KCS2, KCS4, KCS8, KCS9, KEA4, KICP-02, KIN11, KING1, KIS, KLCR3, KNAT2, KNAT4, KP1, KT2/3, KTI1, KU70, KUOX1, KUP6,
LAC11, LACS4, LACS8, LACS9, LAF1, LAP2, LATE, LBD14, LBD18, LBD29, LBD31, LBD39, LBO1, LCD1, LCR11, LCR15, LCR32, LCR67, LEJ2, LFY, LGT8, Lhca6, LHCB4.2, LHY, LIF2,
LIG1, LIG6, LINC3, LOG8, LON4, LOS2, LPA1, LPA19, LRP1, LSM1B, LSM3A, LSMT-L, LSU2, LTP3, LUL4, LYC, LYM1, LYM2, LZF1, MAC3B, MAF5, MAKR4, MAKR6, MAM1, MAML-4,
MAP3KA, MAP65-1, MAP70-4, MAPKKK13, MAPKKK20, MAPR3, MAX2, MBD02, MBF1C, MCCB, MCM6, MCT1, MDAR6, MDP40, MED19A, MEE11, MEE15, MEE16, MEE20, MEE3, MEE38, MEE44, MEE45, MEE50, MEE55,
MEF29, MEF7, MGT7, MHX, MIF2, MIOX4, MIR156c, MIR156h, MIR157d, MIR159c, MIR167a, MIR319c, MIR390a, MIR391, MIR395e, MIR404, MIR828, MIR837, MIR850, MIR862, MIR863, MIR869, MIRO2, MKK2, MKK3,
MKK9, MKP1, MKS1, ML1, MLH3, MLP168, mMDH2, MMZ2, MMZ3, MOS11, MOT1, MP, MPB2C, MPK1, MPK12, MPK4, MPK7, MPS1, MRN1, MS3, MS5, MSH3, MSL3, MSL6, MSRA5,
MSRB7, MSRB8, MT1A, MTHSC70-2, MTM1, MUG6, MUG7, MUR3, MYA2, MYB108, MYB114, MYB117, MYB121, MYB17, MYB19, MYB32, MYB33, MYB4, MYB41, MYB43, MYB51, MYB59, MYB65, MYB68, MYB85,
MYB92, MYB99, MYC2, NAC017, NAC019, NAC069, NAC076, NAC085, NAC099, NAC2, NAI1, NAKR3, NAMT1, NAS3, NBR1, NBS1, NCED3, NCED9, NDA2, NDB2, NDF5, NdhO, NDL3, NEK2, NEK3,
NERD, NET2D, NF-YA5, NF-YA8, NF-YB6, NF-YC10, NF-YC8, NFD5, NFD6, NFU4, NFXL2, NHD1, NHX4, NLP7, NMT1, NOA1, NOL, NPC3, NPC4, NPGR2, NPQ7, NPY5, NRPA2, NRPB1, NRPB8A,
NRPD1B, NRPD4, NRPD7, NRT1.5, NRT1.8, NRT2.6, NTMC2T5.2, NTMC2T6.1, NTRB, NUB, NUDT18, NUDT9, NUP155, OASA1, OBP4, OEP37, OEP80, OFP15, OFP3, OFP8, ORC6, ORG1, ORP4C, OVA1, OXA1L,
P5CR, P5CS1, PAB1, PAC, PAD2, PAH1, PAHX, PAO1, PAO2, PAO5, PAP13, PAP17, PAP19, PAP24, PARG2, PBL1, PBRP, PCK2, PCNA1, PCNA2, PDE135, PDE320, PDE345, PDIL1-6, PDK,
PDLP8, PDX1.2, PEL3, PELPK1, PEN3, PERK10, PERK12, PERK14, PERK8, PES2, PEX19-1, PEX22, PEX5, PEX7, PFK3, PFK4, PFK7, PGK, PGM, PGM2, PGN, PGP10, PGSIP4, PHB2, PHB3,
PHB5, PHE1, PHO1;H1, PHO2, PHOT2, Phox1, Phox2, PHR1, PHS1, PHT1;4, PHT1;5, PHT1;9, PHT2;1, PHYC, PHYE, PI4K GAMMA 7, PIF4, PIL5, PIN1AT, PIP, PIP1B, PIP2;5, PIRL6, PKR2, PKS2,
PLDGAMMA1, PLDGAMMA3, PLDP2, PLP9, PMD2, PMDH2, PME61, PMSR4, PMZ, PNM1, PNP-A, PnsB3, Pnsl5, POD1, POK2, PP2-A15, PP2-B10, PP2A-4, PP2C5, PP2C74, PPa1, PPa3, PPC4, PPCK1, PPDK,
PPI1, PPI2, PR5K, PRE5, PRF3, PRF4, PRK3, PRK5, PRN, PRORP1, PROT1, PRP39, PRP40A, PRP40C, PRR1, PRR3, PRS2, PRT6, PRXQ, PS2, PSD3, PSK4, PSK6, PSY, PSY1R,
PTB1, PTM, PTP1, PTR3, PUB18, PUB23, PUB25, PUB29, PUB45, PUB9, PUCHI, PUM10, PUM11, PUM12, PUM14, PUM24, PUM3, PUM4, PUM9, PUP11, PUP3, PUR ALPHA-1, PUR5, PUR7, PUT4,
PUX3, PUX4, PUX5, PVA12, PWP2, PXMT1, PXY, PYM, PYR4, QRT2, RAB6A, RAB8C, RABA1f, RABA4D, RABA5E, RABB1a, RABC2A, RABE1b, RABG3B, RAD4, RAD54, RALFL10, RALFL17, RAN3, RAN4,
RANBP1, RAP2.12, RAP2.4, RAV2, RBL12, RBL7, RBP47B, RCA, RD26, RD28, RDR1, RECA3, RecQl3, REF4, REF6, REM1, REN1, REP, RER1B, REV, REV3, RFC3, RFO1, RGA1, RGL3,
RGLG1, RGLG3, RGP5, RGTA1, RH1, RHA1, RHF2A, RHL41, RHM1, RHS18, RHS6, RIC10, RIF10, RIP2, RIP5, RLP13, RLP16, RLP19, RLP23, RLP37, RLP43, RLP7, RLT2, RMF, RNR1,
ROC1, ROF1, ROPGEF2, ROPGEF3, RP1, RPA70C, RPF2, RPI2, RPL27AB, RPS10, rps15ae, RPS17, RPS18C, RPS2, RPS4, RPT4A, RPT6A, RR1, RR10, RR12, RR13, RR17, RR21, RRP41, RS31,
RS41, RSH2, RTFL15, RTFL18, RTFL19, RTFL2, RTFL20, RTFL21, RTFL3, RTFL4, RTFL7, RTM2, RTNLB13, RXF26, SAB, SAC3B, SADHU3-1, Sadhu4-2, SAHH2, SAL2, SAMC1, SAP10, SARD1, SAUR28, SAUR29,
SAUR9, SBE2.2, SBT1.3, SBT3.3, SBTI1.1, SCAB1, SCAMP5, SCAR4, SCL13, SCL14, SCPL11, SCPL13, SCPL15, scpl33, SCPL51, SCRL16, SCRL4, SCY1, SDG16, SDG2, SDG25, SDG4, SDH1-2, SEC1B, SEC5A,
SEC5B, SEC6, SEC8, SEOR1, SERAT2;1, SERPIN1, SETH6, SEU, SFH12, SGB1, SGP2, SGR2, SGR4, SGR5, SGR9, SGT1A, SHOT1, SHR, SIC, SIP3, SIRB, SK1, SK14, SK18, SK19,
SKdZeta, SKIP4, SKP2A, sks8, SLAH2, SLAH3, SLAH4, SLP1, SLP2, SLP3, SMAP1, SMC5, SNAP29, SNL4, SNRK2-8, SNRK2.3, SOFL2, SOL1, SOS1, SOT7, SPA1, SPDS3, SPL1, SPL12, SPL14,
SPP1, SPT, SPT42, SPX1, SR30, SR45a, SRF2, SRF3, SRF6, SS2, STOMAGEN, STP6, STY2, SUC1, SUF4, SULTR3;1, SULTR3;5, SUP, SUS2, SUS3, SUVH6, SUVR4, SUVR5, SVB, SWA1,
SWAP70, SWC2, SWEET13, SWEETIE, SYN1, SYN4, SYP121, SYP124, SYP131, SYTC, SYTD, SZF1, TAA1, TAF7, TAR2, TBL1, TBL2, TBL32, TBL38, TBL39, TBL41, TBL5, TCH2, TCP14, TCP4,
TCP5, TCX2, TEL1, TET13, TGA4, TGA9, TGG2, TGH, THA1, THI2.1, TIFY10B, TIFY7, TIFY8, TIL, TIL2, TIM50, TIN1, TIP3;1, TK1b, TLP5, TLP8, TMAC2, TMN6, TO1, TOC120,
TOC75-III, TOC75-IV, TOM20-4, TOM40, TOPP1, TOR, TPK4, TPL, TPP, TPPI, TPR12, TPR14, TPR16, TPR3, TPR5, TPR6, TPR7, TPR9, TPS1, TPS10, TPS2, TPS3, TPS4, TPS5, TPX1,
TRANS11, TRFL2, TRFL7, TRI, TRM10, TRM11, TRM14, TRM15, TRM17, TRM24, TRM6, TRM82, TRN2, TRP1, TRZ4, TSO1, TTA1, TTG2, TTL4, TUA2, TUA6, TUB1, TUB2, TUF, U2.7,
U6acat, UBA1, UBC1, UBC11, UBC2, UBC20, UBC25, UBC30, UBC5, UBP21, UBP22, UBP25, UBP4, UBQ7, UBQ9, UCC2, UCNL, UEV1D-4, UGP2, UGP3, UGT72E2, UGT73B3, UGT74D1, UGT75B1, UGT78D3,
UGT85A3, UGT87A2, ULT2, UMAMIT15, UMAMIT2, UMAMIT21, UMAMIT23, UMAMIT30, UMAMIT38, UNE1, UNE17, UNE2, UPB1, UPL6, UPL7, URE, URED, UTR6, UXS3, UXS4, VAB2, VAD1, VAM3, VAMP721, VAMP724,
VAMP726, VAT1, VDAC4, VEL1, VGT1, VIIIB, VIM1, VIN3, VIP2, VLN2, VLN3, VLN4, VLN5, VPS24.2, VPS26B, VPS28-2, VPS37-1, VPS54, VSR1, VTI13, WAKL7, WAT1, WIH2, WIP1, WIT1,
WOX5, WRI1, WRKY20, WRKY21, WRKY32, WRKY42, WRKY74, WRKY9, WSIP2, WUS, XBAT35, XCP1, XF1, XI-I, XIA, XIF, XIH, XIJ, XIK, XLG1, XRCC2, XTH13, XTH14, XTH17, XTH5,
XXT3, YAB2, YDA, YUC2, YUC5, ZAT6, ZAT7, ZCW7, ZEU1, ZFP3, ZIM, ZIP4, ZYP1a, ZYP1b
